cellular response to bile acid (GO:1903413)
Homo sapiens, miEAA, GO Annotations indirect mature

microRNAs (3):
hsa-miR-192-3p, hsa-miR-335-5p, hsa-miR-92a-3p
